MP_ABNORMAL_GLOBUS_PALLIDUS_MORPHOLOGY
Mus musculus, MSigDB 2026.2.Mm, Mammalian Phenotype Ontology

any structural anomaly of one of the basal ganglia involved with control of voluntary movement in the brain; consists of an external and an internal segment

Exact source: MP:0004081

Members (7):
Htt, Ctnnb1, Celsr3, Man2b1, Zic5, Pdzd8, Zdhhc13
